embryonal tumor with multilayered rosettes
Homo sapiens, Rat Genome Database disease ontology annotations

A central nervous system embryonal tumor that is characterized by the presence of multilayered rosette formation and typically the presence of amplification of the C19MC region on chromosome 19 (19q13.42) or rarely a DICER1 mutation.

Identifier: DOID:0081286
Synonyms: embryonal tumour with multilayered rosettes
Parent terms: is a central nervous system embryonal tumor
Evidence codes: IAGP association of genotype and phenotype

Genes annotated directly (3):
- CREBBP (CREB binding lysine acetyltransferase): IAGP from ClinVar PMID:27993330
- TP53 (tumor protein p53): IAGP from ClinVar PMID:10411893
- CTNNB1 (catenin beta 1): IAGP from ClinVar PMID:10213482; IAGP from ClinVar PMID:10347231; IAGP from ClinVar PMID:10597266; 1 more
